Organism: Macaca mulatta
Source: Gene Ontology annotations
Aspect: biological process
Evidence codes: IBA biological aspect of ancestor; IEA electronic annotation

Genes annotated directly: involved in, IBA (4):
A0A1D5QZ54, PHLDA2, RTL1, TEX19

Genes annotated directly: involved in, IEA (8):
ADAM19 BIRC6 CUL7 E2F7 E2F8 LEP NODAL PLAC1

Further genes annotated to more specific terms (23):
GGNBP2, PARP2, STOX2, HES1, LOC698056, TFEB, ASCL2, BMP7, GCM1, DCAF13, NDRG3, TPPP3, IGF2, PLK4, RBPJ, VDR, PTN, TAF10, GHSR, TMED2, SOX15, PKD1, HEY2

GO term: placenta development
The process whose specific outcome is the progression of the placenta over time, from its formation to the mature structure. The placenta is an organ of metabolic interchange between fetus and mother, partly of embryonic origin and partly of maternal origin.
Identifier: GO:0001890
Synonyms: placental development; placentation
Parent terms: is a animal organ development
Child terms with annotated genes: embryonic placenta development (16); maternal placenta development (10); placenta blood vessel development (5)
